# membrane disassembly

Organism: Homo sapiens
Source: Harmonizome dataset GO Biological Process Annotations
Set type: biological process
Association: gene-biological process associations from curated gene annotations
Measurement: association by literature curation

The controlled breakdown of any cell membrane in the context of a normal process such as autophagy. (Gene Ontology, GO_0030397)

Genes (44):
AAAS BANF1 CCNB1 CCNB2 CDK1 CNEP1R1 CTDNEP1 EMD LMNA LPIN1 NDEL1 NEK6 NEK9 NUP107 NUP133 NUP153 NUP155 NUP160 NUP188 NUP205 NUP210 NUP214 NUP35 NUP37 NUP42
NUP43 NUP50 NUP54 NUP58 NUP62 NUP85 NUP88 NUP93 NUP98 PAFAH1B1 PLK1 POM121 PRKCA PRKCB RAE1 RANBP2 SEH1L TPR VRK1

Link: http://amigo.geneontology.org/amigo/term/GO:0030397
